arginine:ornithine antiporter activity
Bos taurus, Gene Ontology annotations

Catalysis of the reaction: arginine(out) + ornithine(in) = arginine(in) + ornithine(out).

Identifier: GO:0043858
Synonyms: arginine-ornithine antiporter activity; arginine/ornithine antiporter activity
Parent terms: is a amino acid transmembrane transporter activity; is a antiporter activity; is a carboxylic acid transmembrane transporter activity
Aspect: molecular function
Evidence codes: ISS sequence or structural similarity

Genes annotated directly (1):
- SLC25A29 (solute carrier family 25 member 29): enables, ISS
